Organism: Homo sapiens
Source: DSigDB
Evidence: approved drug, PubChem bioassay activity

Targets (8):
- AR (androgen receptor): AR Potency (uM) 57.4177 uM; Potency 61.1306 uM
- CYP19A1 (cytochrome P450 family 19 subfamily A member 1): Potency 8.591 uM; Potency 12.1972 uM
- ESR1 (estrogen receptor 1): Ratio Potency (uM) 0.508881 uM; Potency 1.2301 uM; Ratio Potency (uM) 1.32192 uM; Potency 1.5089 uM
- ESR2 (estrogen receptor 2)
- NPSR1 (neuropeptide S receptor 1): Potency 7.9433 uM
- NR1H4 (nuclear receptor subfamily 1 group H member 4)
- NR3C1 (nuclear receptor subfamily 3 group C member 1)
- RORC (RAR related orphan receptor C): Potency 18.8336 uM

Compound: chlorotrianisene
